# severe motor and intellectual disabilities-sensorineural deafness-dystonia syndrome

Organism: Homo sapiens
Source: GenCC gene-disease validity submissions

Genes (1):
- BCAP31 (B cell receptor associated protein 31): definitive (x-linked, ClinGen) PMID:11561007 PMID:24011989; strong (x-linked, Labcorp Genetics (formerly Invitae)) PMID:24011989 PMID:28771251; supportive (autosomal recessive, Orphanet) PMID:24011989; definitive (x-linked, G2P) PMID:24011989 PMID:28332767; 1 more

Identifier: MONDO:0010334
